Organism: Canis lupus familiaris
Source: Gene Ontology annotations
Aspect: biological process
Evidence codes: IEA electronic annotation; ISS sequence or structural similarity

Genes annotated directly (3):
- CDK1 (cyclin dependent kinase 1): involved in, IEA
- CCDC66 (coiled-coil domain containing 66): involved in, IEA; ISS
- SETD2 (SET domain containing 2, histone lysine methyltransferase): involved in, IEA

Further genes annotated to more specific terms (112):
- AFG2B (AFG2 AAA ATPase homolog B)
- PLK5 (polo like kinase 5 (inactive))
- ZNF207 (zinc finger protein 207)
- NUMA1 (nuclear mitotic apparatus protein 1)
- NUDC (nuclear distribution C, dynein complex regulator)
- SPAST (spastin)
- UHRF1 (ubiquitin like with PHD and ring finger domains 1)
- LOC119868166 (nucleolar and spindle-associated protein 1-like)
- CFAP100 (cilia and flagella associated protein 100)
- PTPA (protein phosphatase 2 phosphatase activator)
- WDR62 (WD repeat domain 62)
- KIF23 (kinesin family member 23)
- GPSM1 (G protein signaling modulator 1)
- ARHGEF10 (Rho guanine nucleotide exchange factor 10)
- KIF11 (kinesin family member 11)
- HTT (huntingtin)
- NDE1 (nudE neurodevelopment protein 1)
- TACC3 (transforming acidic coiled-coil containing protein 3)
- CKAP5 (cytoskeleton associated protein 5)
- MAP1S (microtubule associated protein 1S)
- HDAC3 (histone deacetylase 3)
- ABRAXAS1 (abraxas 1, BRCA1 A complex subunit)
- KIF21A (kinesin family member 21A)
- CENPA (centromere protein A)
- CEP126 (centrosomal protein 126)
- BIRC5 (baculoviral IAP repeat containing 5)
- PLK2 (polo like kinase 2)
- EFHC1 (EF-hand domain containing 1)
- FAM110A (family with sequence similarity 110 member A)
- TACC2 (transforming acidic coiled-coil containing protein 2)
- PRICKLE1 (prickle planar cell polarity protein 1)
- TUBG2
- MAP10 (microtubule associated protein 10)
- LOC119867156 (aurora kinase B-like)
- PCNT (pericentrin)
- MZT1 (mitotic spindle organizing protein 1)
- LOC100687713 (BUB3-interacting and GLEBS motif-containing protein ZNF207)
- PLK3 (polo like kinase 3)
- CDK5RAP2 (CDK5 regulatory subunit associated protein 2)
- SEH1L (SEH1 like nucleoporin)
- MISP (mitotic spindle positioning)
- KIF3B (kinesin family member 3B)
- KIF20B (kinesin family member 20B)
- PKHD1 (PKHD1 ciliary IPT domain containing fibrocystin/polyductin)
- TUBG1 (tubulin, gamma 1)
- PRC1 (protein regulator of cytokinesis 1)
- DCTN6 (dynactin subunit 6)
- STIL (STIL centriolar assembly protein)
- CLASP1 (cytoplasmic linker associated protein 1)
- KIF4A (kinesin family member 4A)
- TACC1 (transforming acidic coiled-coil containing protein 1)
- ANKFN1 (ankyrin repeat and fibronectin type III domain containing 1)
- SPC25 (SPC25 component of NDC80 kinetochore complex)
- KIF20A (kinesin family member 20A)
- KIF22 (kinesin family member 22)
- A0A8I3NQY1
- UBXN2B (UBX domain protein 2B)
- CCDC61 (coiled-coil domain containing 61)
- NDEL1 (nudE neurodevelopment protein 1 like 1)
- CENPH (centromere protein H)
- KIF12 (kinesin family member 12)
- STAG2 (STAG2 cohesin complex component)
- ILK (integrin linked kinase)
- ZW10 (zw10 kinetochore protein)
- PLK1 (polo like kinase 1)
- TBCE (tubulin folding cofactor E)
- DYNC1H1 (dynein cytoplasmic 1 heavy chain 1)
- NUF2 (NUF2 component of NDC80 kinetochore complex)
- LOC100684434 (aurora kinase A-like)
- PAFAH1B1 (platelet activating factor acetylhydrolase 1b regulatory subunit 1)
- INSC (INSC spindle orientation adaptor protein)
- DLGAP5 (DLG associated protein 5)
- NDC80 (NDC80 kinetochore complex component)
- KIF7 (kinesin family member 7)
- SPICE1 (spindle and centriole associated protein 1)
- LOC100683373 (nucleolar and spindle-associated protein 1-like)
- LOC119864915 (nucleolar and spindle-associated protein 1-like)
- KIFC1 (kinesin family member C1)
- CLASP2 (cytoplasmic linker associated protein 2)
- RAB11A (RAB11A, member RAS oncogene family)
- CHEK2 (checkpoint kinase 2)
- RACGAP1 (Rac GTPase activating protein 1)
- VCP (valosin containing protein)
- KIF27 (kinesin family member 27)
- SMC1A (structural maintenance of chromosomes 1A)
- SMC3 (structural maintenance of chromosomes 3)
- AURKB (aurora kinase B)
- GJA1 (gap junction protein alpha 1)
- A0A8I3P647
- AURKA (aurora kinase A)
- CENPE (centromere protein E)
- SPDL1 (spindle apparatus coiled-coil protein 1)
- A0A8I3S0P8
- TPX2 (TPX2 microtubule nucleation factor)
- AURKC (aurora kinase C)
- CEP57 (centrosomal protein 57)
- MAP9 (microtubule associated protein 9)
- A0A8I3S0P2
- KIF21B (kinesin family member 21B)
- DCTN1 (dynactin subunit 1)
- AFMID (arylformamidase)
- NSFL1C (NSFL1 cofactor)
- EML1 (EMAP like 1)
- GPSM2 (G protein signaling modulator 2)
- WRAP73 (WD repeat containing, antisense to TP73)
- PIBF1 (progesterone immunomodulatory binding factor 1)
- AAAS (aladin WD repeat nucleoporin)
- ARHGEF2 (Rho/Rac guanine nucleotide exchange factor 2)
- SAPCD2 (suppressor APC domain containing 2)
- A0A8I3P4P5
- INPPL1 (inositol polyphosphate phosphatase like 1)
- ABRAXAS2 (abraxas 2, BRISC complex subunit)

GO term: microtubule cytoskeleton organization involved in mitosis
Any microtubule cytoskeleton organization that is involved in mitosis.
Identifier: GO:1902850
Synonyms: microtubule cytoskeleton organisation involved in mitosis; microtubule dynamics involved in mitosis
Parent terms: is a microtubule cytoskeleton organization; is a mitotic cell cycle process
Child terms with annotated genes: mitotic spindle organization (85); establishment of mitotic spindle localization (33)
